GO term: guanosine tetraphosphate metabolic process
Species: Dictyostelium discoideum
Database: Gene Ontology annotations
Description: The chemical reactions and pathways involving guanine tetraphosphate (5'-ppGpp-3'), a derivative of guanine riboside with four phosphates.
Identifier: GO:0015969
Synonyms: guanosine tetraphosphate (5'-ppGpp-3') metabolic process; guanosine tetraphosphate (5'-ppGpp-3') metabolism; guanosine tetraphosphate metabolism
Parent terms: is a purine ribonucleotide metabolic process; is a purine ribonucleoside bisphosphate metabolic process
Aspect: biological process
Evidence codes: IEA electronic annotation

Genes annotated directly (2):
- DDB_G0268136 (hypothetical protein): involved in, IEA
- DDB_G0292546 (hypothetical protein): involved in, IEA
